Organism: Homo sapiens
Source: ChEA3 tissue library, liver
Content: genes co-expressed with the factor in samples of this tissue

Co-expressed genes (300):
UROC1 SEC14L2 ACOX2 ALDH6A1 NDRG2 GLS2 GLYAT DMGDH PGM1 HAO1 MOGAT2 DCAF11 ADH6 MAT1A ALDH5A1 PCK2 AKR1D1 SLC10A1 AADAT SERPINA4 MTHFD1 PIPOX CYP2J2 KLKB1 GBP7
SLC47A1 GLYATL1 FOLH1 MMUT CYP4F2 OGDHL HSD17B6 CAT ALDH8A1 DPYS EHHADH PBLD DHTKD1 SLC6A1 DAO GBA3 SLC16A2 HMGCS2 SLC27A5 TMEM220 CYP4A11 RDH16 HOGA1 IYD SORD
XDH SLC38A4 MTARC2 SLC6A12 FMO3 USH2A CYP4A22 SARDH GYS2 ADH1A SLC2A2 ALDH9A1 HAO2 OTC SERPINC1 SLC22A1 ADH4 IVD HSD17B13 FAM149A ALDH2 GCDH TMT1A PON1 HAAO
ALDOB SUOX UPB1 GRHPR ITIH1 CMBL ADH1C GPD1 CYP39A1 CYP27A1 MTARC1 CIDEB AFM EPHX2 AGMO BDH1 FOLH1B F13B GLYCTK PGLYRP2 SERPIND1 ENTPD5 FMO4 ABCG8 HIBADH
BHMT2 ALB LCAT AGMAT KMO APOF BCKDHB ACADSB CTSO GSTZ1 FBP1 SUCLG2 SERPINA6 BBOX1 ACBD4 LDHD PON3 FETUB AZGP1P1 SERPINA11 SLC46A3 ALDH7A1 GNE BCHE C8B
ADH1B ALDH1B1 MAOB TTPA PHYH KNG1 BHMT SCP2 DHRS1 ACSM3 CDO1 BTD ALAD LRRC3 CYP2C9 PRRG4 SRD5A2 NUGGC ETNPPL PCTP TKFC GRAMD1C AZGP1 SLC25A13 SIRT5
SHMT1 AADAC CYP4F3 MASP1 RGN SLC22A7 BAAT CD4 GATM HMGCL MPDZ PAH KLC4 TAPT1 PANK1 CYP4V2 FANCC DHRS4 TUBE1 GNMT N4BP2L1 CYP2E1 ZNF385B CES3 AMT
CLYBL CREBL2 RORC GHR THNSL1 DBT AQP9 HJV SPRYD4 PER3 GDF2 CBR4 DBH MSRA ANGPTL6 F11 SLCO2B1 SLC17A1 ACBD5 PROC ORMDL3 QDPR TMPRSS6 ACSM2B SLC25A20
PNPO PALM3 HRG PAIP2B C6 ACADM GPLD1 TPMT NR1I2 PIGV ZFP1 RBBP9 MYORG ACOT12 ABCG5 GLYATL3 DNAJC25 PCCB NADK2 TCEA3 RIDA DNASE1L3 HSD11B1 PECR ASPDH
ADHFE1 ABCG2 CYP2A6 EPB41L4B ABAT GOT2 ACADL PEX11A CCND2P1 SLC25A42 CYP4F12 CNGA1 FAHD2A ST3GAL6 C1R ADI1 SLC41A2 CNDP1 KCND3 SLC25A15 ACSM2A PLG TEF C1S ACAT1
BPHL FTCD F2 GC DIO1 AIG1 TPPP2 IL27 CRYL1 TTC38 RUNDC3B ACSM5 C3P1 IDO2 TMEM82 GCGR KHK AGXT2 C8A ACADS INHBC OAF RBP5 ACOX1 SFXN2
FXYD1 RAPH1 ACAA1 TIPE1 AGXT HOMER2 TNFSF10 HADH PHYHD1 OXER1 RANBP3L PTH1R RAPGEF4 ENO3 ISOC1 F7 CHN2 GGCX CYP2C18 MBL2 NAAA CRHBP ECHS1 PXMP2 DECR1

Transcription factor: ARID3C (AT-rich interaction domain 3C)
